Gene list: positive regulation of DNA-binding transcription factor activity
Species: Homo sapiens
Database: Harmonizome dataset GO Biological Process Annotations 2025
Link: http://amigo.geneontology.org/amigo/term/GO:0051091
Set type: biological process
Association: gene-biological process associations from curated gene annotations
Measurement: association by literature curation

Genes (175):
ADCY1, ADCY8, AGER, AGXT, AIM2, ALK, ANXA3, AREG, ARHGEF2, ARHGEF5, ARID5B, BCL10, BEX2, BTK, CAMK1D, CAMK2A, CAPN3, CARD11, CARD14, CARD16, CARD9, CD200, CD40LG, CEBPG, CFLAR,
CHUK, CIB1, CLOCK, CLU, COPS5, CRNN, CRTC1, CRTC2, DDIT3, DDR2, DDRGK1, DHX33, DHX9, DVL2, EDN1, EIF2AK2, EP300, EPHA5, ERC1, ESR1, ESR2, FANK1, FER, FOXA1, FZD1,
FZD2, FZD4, GDNF, HDAC4, HDAC5, HIPK2, HSF1, HSPA1A, HSPA1B, IKBKB, IKBKG, IL10, IL18, IL18R1, IL18RAP, IL1B, IL6, IRAK1, JUP, KIT, LGALS9, LRP6, LTF, MALT1, MAP3K13,
MAVS, MID2, MTDH, MTPN, MYD88, MYOCD, NEUROD1, NEUROD2, NEUROG1, NEUROG2, NHLH2, NKX6-1, NLRC4, NLRP3, NOD1, NOD2, NODAL, NPM1, NTRK1, OPRD1, PHB2, PLCG2, PPARGC1A, PPIA, PRDX3,
PRKCH, PRKCI, PRKCQ, PRKCZ, PRKD1, PRKD2, PSMA6, PYCARD, RAB7B, RBCK1, RELA, RGCC, RHEBL1, RIPK1, RIPK3, RIPK4, RNF220, RNF25, RNF31, RORA, RPS3, RPS6KA4, RPS6KA5, RTKN2, S100A12,
S100A8, S100A9, SMAD3, SMARCA4, SMARCB1, SP100, SPHK1, SRF, STING1, TAF1, TANK, TCF7L1, TERF2IP, TFDP1, TIRAP, TLR2, TLR4, TNF, TNFRSF11A, TNFSF11, TNFSF18, TP53BP1, TRAF1, TRAF5, TRAF6,
TRIM13, TRIM14, TRIM15, TRIM21, TRIM22, TRIM25, TRIM26, TRIM27, TRIM31, TRIM32, TRIM37, TRIM38, TRIM5, TRIM52, TRIM6-TRIM34, TRIM62, TRIM8, TSSK4, UBE2N, UBE2V1, WNT2, WNT5A, ZBTB7A, ZC4H2, ZIC2
